# REH HAEMATOPOIETIC AND LYMPHOID TISSUE

Organism: Homo sapiens
Source: Enrichr library Cancer Cell Line Encyclopedia
Set type: genes highly expressed in a cancer cell line relative to other lines
Resource: https://portals.broadinstitute.org/ccle/home

Genes (152):
ACKR5 AHDC1 AK7 ANKRD13D APBB1IP ARMH1 ARPP21 ARRDC2 ASPRV1 BAHCC1 BIRC7 BLNK CACNA1A CAPSL CARINH CBFA2T3 CD22 CD79A CD79B CDK9 CEMP1 CMTM2 COL20A1 COX8C CPXM1
CYBB DDIT4L DIAPH1 DIPK1C DNTT DOK3 DUSP15 DYRK3 ERG FBXW7 FLJ30679 FLJ38379 FLT3 GABRA4 GABRB1 GAPT GBA3 GIMAP4 GNG7 GRAP GRK2 HAR1A HBS1L HMHB1 HMX2
HPS4 IGLL1 IGSF10 IRX1 KCNK12 KCNMB1 KCNN1 LEF1 LILRA2 LINC00528 LKAAEAR1 LOC100128191 LOC100130275 LOC100130458 LOC100130503 LOC100505481 LOC100505576 LOC100505797 LOC100505801 LOC100505976 LOC100506012 LOC100506128 LOC100506374 LOC100506405 LOC100507106
LOC100507193 LOC100507449 LOC147670 LOC154822 LOC283483 LOC284865 LOC286367 LOC441179 LOC641518 LOC728175 LRRC8C-DT LST1 LTB LYL1 LYZL6 MDFI MIB1 MILR1 MSR1 NEGR1 NETO1 NGLY1 NKX2-3 NPR1 NPY
OR5E1P OR5P3 PAN3-AS1 PCDH8 PCGEM1 PCLO PIK3C3 PKDREJ PLA2G2E PRAC2 PROCA1 PSMA6 PTGDR RAG1 RAG2 RASGRP2 RERGL RFPL3S RGL4 RNF208 RTN4R S1PR4 SCARF1 SCN4A SH2D3C
SLC17A7 SLC22A16 SLC51A SLC7A3 SPATA1 SSH2 STIM2 TAPT1 TERT THSD7A TNF TOP2B TSPOAP1 TTC16 TTC7A UNC79 USF1 USP49 VPREB3 VWCE ZC3H12D ZC3HAV1L ZCCHC7 ZFP2 ZNF423
ZNF70 ZNF718
